Organism: Homo sapiens
Source: Rat Genome Database disease ontology annotations
Evidence codes: IAGP association of genotype and phenotype

Genes annotated directly (1):
- MYCN (MYCN proto-oncogene, bHLH transcription factor): IAGP from ClinVar; IAGP from OMIM; IAGP from ClinVar PMID:18470948; 2 more

Disease: Feingold Syndrome 1
Identifier: DOID:9004844
Synonyms: FEINGOLD SYNDROME TYPE 1; FGLDS1; MYCN-RELATED CONDITION
Parent terms: is a Feingold syndrome
